Organism: Danio rerio
Source: FishEnrichr library GO Molecular Function 2018
Set type: genes annotated to a Gene Ontology molecular function

Genes (14):
- kng1 (kininogen 1)
- xiap (X-linked inhibitor of apoptosis)
- c1ql4l (complement component 1, q subcomponent-like 4 like)
- birc2 (baculoviral IAP repeat containing 2)
- bcl2l1 (BCL2 like 1)
- cst14a
- igf1ra (insulin like growth factor 1a receptor)
- ube2z (ubiquitin-conjugating enzyme E2Z)
- birc7 (baculoviral IAP repeat containing 7)
- cst14b
- birc6 (baculoviral IAP repeat containing 6)
- tfap2b (transcription factor AP-2 beta)
- cast (calpastatin)
- igf1rb (insulin like growth factor 1b receptor)

Gene list: cysteine-type endopeptidase inhibitor activity (GO:0004869)
